Phenotype: coxa
Species: Drosophila melanogaster
Database: FlyBase phenotype annotations (phenotypic class, or the anatomical structure affected)
Description: Proximal most segment of the adult leg. It connects proximally to the thorax and distally to the trochanter.
Identifier: FBbt:00004641
Parent terms: is a segment of leg
Child terms with annotated genes: prothoracic coxa (2); mesothoracic coxa (2); metathoracic coxa (5)

Genes whose perturbation gives this phenotype (9):
- Gug (Grunge): Gug<35> (somatic clone) PMID:11874908
- ab (abrupt): ab<2> PMID:28305413
- hth (homothorax): hth<C1> (somatic clone) PMID:9834190; hth<Meis1-P2> (somatic clone) PMID:16778079; hth<Meis1-P2> (somatic clone) PMID:9450936; 3 more
- app (approximated): app<s>
- Lim1 (LIM homeobox 1): Lim1<7B2> PMID:11003832
- fj (four-jointed): fj<unspecified>
- fng (fringe): fng<13> (somatic clone) PMID:10357895
- tsh (teashirt): tsh<md621> PMID:10842058
- tar (tarry): tar<1>

Further genes annotated to more specific terms (3):
- Pcl (Polycomblike)
- sca (scabrous)
- wg (wingless)
